Set: PMC2923187__F8
Species: Homo sapiens
Database: Harmonizome dataset PFOCR Pathway Figure Associations 2024
Description: Hybrid Models Identified a 12-Gene Signature for Lung Cancer Prognosis and Chemoresponse Prediction (Pathway Figure Optical Character Recognition, )
Study: PMC2923187
Link: https://pfocr.wikipathways.org/figures/PMC2923187__F8.html
Set type: pathway
Association: protein-pathway associations extracted from figures in published literature
Measurement: association by literature curation

Genes (26):
- RANBP2 (RAN binding protein 2)
- PKLR (pyruvate kinase L/R)
- PMS2 (PMS1 homolog 2, mismatch repair system component)
- ATP6V0D1 (ATPase H+ transporting V0 subunit d1)
- ILK (integrin linked kinase)
- IL1B (interleukin 1 beta)
- ANP32B (acidic nuclear phosphoprotein 32 family member B)
- KRAS (KRas proto-oncogene, GTPase)
- ELAVL1 (ELAV like RNA binding protein 1)
- AKT1 (AKT serine/threonine kinase 1)
- STK24 (serine/threonine kinase 24)
- SMPD1 (sphingomyelin phosphodiesterase 1)
- INS (insulin)
- E2F4 (E2F transcription factor 4)
- ANP32A (acidic nuclear phosphoprotein 32 family member A)
- EGFR (epidermal growth factor receptor)
- IFNG (interferon gamma)
- TNF (tumor necrosis factor)
- IGF1 (insulin like growth factor 1)
- TP53 (tumor protein p53)
- CCL5 (C-C motif chemokine ligand 5)
- DLC1 (DLC1 Rho GTPase activating protein)
- E2F5 (E2F transcription factor 5)
- XPO1 (exportin 1)
- APP (amyloid beta precursor protein)
- PDPK1 (3-phosphoinositide dependent protein kinase 1)
